Cell type: Microglial-specific cell, Brain, Glioma
Species: Homo sapiens
Database: CellMarker 2.0
Papers: The immune landscape of common CNS malignancies: implications for immunotherapy. Nature reviews. Clinical oncology 2021 (PMID 34117475)
Tissue: Brain
Condition: Glioma

Marker genes (3):
- P2RY12 (purinergic receptor P2Y12): review (PMID 34117475)
- TMEM119 (transmembrane protein 119): review (PMID 34117475)
- CX3CR1 (C-X3-C motif chemokine receptor 1): review (PMID 34117475)
